# protein serine kinase activity (using GTP as donor)

Organism: Gallus gallus
Source: Gene Ontology annotations
Aspect: molecular function
Evidence codes: IEA electronic annotation; ISS sequence or structural similarity

Catalysis of the reactions: GTP + L-seryl-[protein] = GDP + H+ + O-phospho-L-seryl-[protein].

Genes annotated directly (1):
- PCK1 (phosphoenolpyruvate carboxykinase 1): enables, IEA; ISS

Identifier: GO:0106264
Parent terms: is a protein kinase activity
